Organism: Rattus norvegicus
Source: Alliance of Genome Resources disease annotations
Evidence codes: IEA electronic annotation

Associated genes (7):
- Ctnnb1 (catenin beta 1): implicated via orthology, IEA based on Ctnnb1 (Mmu)
- Lrp5 (LDL receptor related protein 5): implicated via orthology, IEA based on Lrp5 (Mmu)
- Cdh5 (cadherin 5): implicated via orthology, IEA based on Cdh5 (Mmu)
- Capsl (calcyphosine-like): implicated via orthology, IEA based on Capsl (Mmu)
- Ndp (norrin cystine knot growth factor NDP): implicated via orthology, IEA based on Ndp (Mmu)
- Tspan12 (tetraspanin 12): implicated via orthology, IEA based on Tspan12 (Mmu)
- Fzd4 (frizzled class receptor 4): implicated via orthology, IEA based on Fzd4 (Mmu)

Further genes annotated to more specific terms (1):
- Znf408 (zinc finger protein 408)

Disease: exudative vitreoretinopathy
A retinal vascular disease characterized by the prevention of blood vessel formation at the edges of the retina and the hemorrhage of the blood vessels in the retina.
Identifier: DOID:0050535
Synonyms: familial exudative vitreoretinopathy; FEVR
Parent terms: is a retinal vascular disease; is a Hereditary Eye Diseases; is a Eye Abnormalities
Child terms with annotated genes: exudative vitreoretinopathy 7 (1); exudative vitreoretinopathy 5 (1); exudative vitreoretinopathy 6 (1); exudative vitreoretinopathy 4 (1); exudative vitreoretinopathy 1 (1); X-linked exudative vitreoretinopathy 2 (1)
